microRNA set: intestinal epithelial cell differentiation (GO:0060575)
Species: Mus musculus
Database: miEAA, GO Annotations indirect mature

microRNAs (38):
- mmu-miR-202-3p
- mmu-miR-876-5p
- mmu-miR-222-3p
- mmu-miR-221-3p
- mmu-miR-181a-5p
- mmu-miR-376c-3p
- mmu-miR-124-3p
- mmu-miR-1928
- mmu-miR-709
- mmu-miR-759
- mmu-miR-3089-5p
- mmu-miR-124-5p
- mmu-miR-298-5p
- mmu-miR-1264-3p
- mmu-miR-758-3p
- mmu-miR-339-5p
- mmu-miR-3473c
- mmu-miR-3079-5p
- mmu-miR-145a-5p
- mmu-miR-201-5p
- mmu-miR-1953
- mmu-miR-706
- mmu-miR-1194
- mmu-miR-10b-5p
- mmu-miR-15a-5p
- mmu-miR-190a-5p
- mmu-miR-3082-5p
- mmu-miR-712-5p
- mmu-miR-202-5p
- mmu-miR-10a-5p
- mmu-miR-1195
- mmu-miR-804
- mmu-miR-375-3p
- mmu-miR-343
- mmu-miR-665-3p
- mmu-miR-1199-5p
- mmu-miR-1a-3p
- mmu-miR-24-3p
